Organism: Homo sapiens
Source: Enrichr library Rare Diseases AutoRIF ARCHS4 Predictions
Set type: genes associated with a disease
Resource: https://amp.pharm.mssm.edu/geneshot/

Genes (200):
ABCC1 ABCD1 ACP2 ACP5 AMPD3 ANXA11 APH1A ARAP1 ARHGAP31 ARHGEF11 ARHGEF2 ATP13A3 B4GALT5 BCL3 C1QA C1QC C3AR1 CAPG CAPNS1 CAPZB CCR1 CCR5 CCRL2 CD14 CD163
CD274 CD40 CD68 CEBPB CH507-9B2.1 CHMP4B CHPF2 CLCF1 CLCN7 CREG1 CSF1R CTSA CTSB CTSD CTSH CTSL CTSZ CXCL16 CXCL3 CYBA CYFIP1 DHX58 DRAM1 EFHD2 EHBP1L1
EHD1 EHD4 ELF4 ELL EMILIN2 ENG FCGRT FLII FLVCR2 FOSL2 FTH1 FTL FURIN GAA GAK GM2A GNAI2 GNS GPR84 GRINA GRN HCK HELZ2 HEXB ICAM1
IER3 IFI30 IFNGR2 IL13RA1 IL1RN IRAK2 IRF5 ISY1-RAB43 KCNN4 LACTB LAMP1 LAP3 LGALS9 LGMN LHFPL2 LILRB2 LILRB4 LITAF LRP10 MAN2B1 MAP2K3 MAPKAPK2 METRNL MGAT1 MMP14
MMP19 MMP9 MOB3C MSC MVP MYO1E MYO9B NFKB1 NFKB2 NFKBIE NIBAN2 NINJ1 NIPAL4 NPC2 NPL NUCB1 OGFR OSCAR PACSIN2 PFKFB3 PI4K2A PIK3R5 PILRA PIM3 PLAUR
PLEKHM2 PLEKHO2 PNPLA6 PPARD PPIF PPP1R18 PRKCD PSAP PTPN1 RAB20 RAB35 RAB5C RAB7B RAPGEF1 RELB RIPK1 RNASE1 RNF19B RNH1 RPS6KA1 S100A11 SBNO2 SCPEP1 SDF4 SEC61A1
SERPINB8 SIGLEC1 SIGLEC9 SIRPA SLC15A3 SLC16A3 SLC2A6 SNX9 SOCS3 SPHK1 SPSB1 SQOR SQSTM1 SRC SRXN1 STAB1 STAT6 TBC1D2 TBC1D2B TCIRG1 TFE3 TGOLN2 TICAM1 TLN1 TMBIM1
TMEM127 TMEM51 TNFAIP2 TNFRSF14 TNFRSF1A TNFRSF1B TNIP1 TNS3 TOM1 TPCN1 TPP1 TRAF1 TRIM25 TRIP10 TSPAN4 TSPO TYMP UNC93B1 VAC14 VASP VSIG4 WDR1 WDR81 ZC3H12A ZDHHC5

Set: Cholesteatoma
